GO term: peptidyl-prolyl cis-trans isomerase activity
Species: Dictyostelium discoideum
Database: Gene Ontology annotations
Description: Catalysis of the reaction: peptidyl-proline (omega=180) = peptidyl-proline (omega=0).
Identifier: GO:0003755
Synonyms: cis-trans proline isomerase activity
Parent terms: is a cis-trans isomerase activity; is a catalytic activity, acting on a protein
Aspect: molecular function
Evidence codes: IBA biological aspect of ancestor; IDA direct assay; IEA electronic annotation; IGI genetic interaction; ISS sequence or structural similarity

Genes annotated directly (5):
- flpA (FKBP-like protein): enables, IEA; ISS
- pinA (hypothetical protein): enables, IGI with UniProtKB:P22696 PMID:27836548; IEA; IBA
- DDB_G0285357 (FKBP-type peptidylprolyl cis-trans isomerase): enables, IEA; ISS; IBA
- cypE (cyclophilin-type peptidylprolyl cis-trans isomerase): enables, IDA PMID:11690648; IEA; IBA
- ppiA (cyclophilin-type peptidylprolyl cis-trans isomerase): enables, IEA; ISS; IBA

Genes annotated directly: enables, IEA (8):
- DDB_G0277775 (hypothetical protein)
- DDB_G0278455 (hypothetical protein)
- DDB_G0283815 (hypothetical protein)
- DDB_G0283399 (hypothetical protein)
- ppil2 (Ubox domain-containing protein)
- DDB_G0280877 (hypothetical protein)
- DDB_G0292710 (hypothetical protein)
- DDB_G0268358 (cyclophilin-type peptidylprolyl cis-trans isomerase)

Genes annotated directly: enables, IEA; IBA (15):
cypB, cypD, DDB_G0274329, DDB_G0275227, DDB_G0279491, DDB_G0279655, DDB_G0282267, DDB_G0290433, DDB_G0295681, impA, ppiD, ppiH, ppil3, ppp2r4, ppwd1
